# anotia

Organism: Mus musculus
Source: Mouse Genome Informatics, Mammalian Phenotype annotations of single-gene genotypes

congenital absence of one or both auricles of the ears

Genes whose perturbation gives this phenotype (3):
- Chuk (conserved helix-loop-helix ubiquitous kinase): Chuk<tm1Mka>/Chuk<tm1Mka> PMID:10195896
- Eya1 (EYA transcriptional coactivator and phosphatase 1): Eya1<tm1Rilm>/Eya1<tm1Rilm> PMID:10471511
- Tbx1 (T-box 1): Tbx1<tm1.1Dsr>/Tbx1<tm1.1Dsr> PMID:15469978; Tbx1<tm1Bem>/Tbx1<tm1Bem> PMID:15190012

Identifier: MP:0003142
Parent terms: is a absent outer ear
